TOP2A (DNA topoisomerase II alpha)
Homo sapiens, TransmiR v3, ChIP-seq

Level 1: binding at a predicted promoter (5):
- hsa-mir-10396a
- hsa-mir-12136
- hsa-mir-3648-2
- hsa-mir-6724-3
- hsa-mir-8078

Level 2: binding at a promoter supported by high-throughput data (1):
- hsa-mir-4485
